down 5nM dasatinib vs ctrl K562 (Human) [19651622]
Homo sapiens, Enrichr library SILAC Phosphoproteomics

Study: PMID:19651622
Set type: proteins whose phosphorylation changes after a perturbation
Resource: http://amp.pharm.mssm.edu/lib/keacommandline.jsp

Genes (352):
NUP153, RAB3GAP1, EML4, ZC3H18, AMPD2, CLCC1, LARP7, DDX60, MED24, QSER1, ZNF592, IWS1, ADD2, BRD2, RABL6, KDM5C, PPP1R14A, STEAP3, VIM, GIGYF2, FOXK2, NDRG3, JPT1, TNFRSF17, ZFP91,
ZFP36L2, SKP2, SMARCA4, EPS15, NKAP, MYO18A, RER1, REPIN1, WAC, CHD8, EIF2A, CSF1, KDM1A, ARMC10, ZC3H4, SPICE1, PFKFB3, SON, ZMYND8, ZCCHC8, WASHC2A, YJU2, TP53BP1, SRP72, KMT2D,
BMI1, BUB1, BSDC1, CCDC61, LIG3, GBF1, MAP3K4, ACIN1, GPALPP1, PFKFB1, OTUD5, LSM14A, NUP214, SPINDOC, RANBP2, TXLNA, NUP98, CENPA, YTHDF2, NOLC1, CTTN, NUDC, ZC3H13, WDR33, ATG16L1,
MYC, EI24, TRAPPC8, MARK4, UBR4, MICALL2, RUNX1, VAMP8, KRI1, ZNRF2, DDX10, ZFC3H1, FLNC, PCBP1, H1-2, MYB, DENND4C, SRRM1, MARCKS, C1orf35, RAVER1, CCDC86, EIF4G1, CASP8AP2, TRPS1,
EPS15L1, TRIM24, SRSF6, F2RL3, DDX41, CENPB, CIC, EIF3G, RPS6KA3, SCAF1, LIMCH1, CHAMP1, C9orf78, PROSER2, PNN, DIDO1, UBAP2L, RPS26, SAAL1, CEP43, PAK2, LYN, TASOR2, AHNAK, SNX2,
ADD1, AFDN, LCP1, ARID1A, NELFA, REPS1, SYMPK, AKAP11, AEBP2, AKT1S1, VEGFA, SLC4A7, CHERP, POLR2A, BCOR, CHAF1B, CKB, NIBAN2, CAMSAP1, ANKRD13D, CCDC43, PDAP1, MAPK3, SRRM2, PNPLA2,
RALBP1, HEPH, PTPN12, SMARCC1, BCL9L, HTATSF1, TNIK, NCOR1, TJP2, ABL1, PLD1, GOLGA4, L3MBTL2, SNW1, SHC1, GATAD2A, RBM15, EHBP1, NUP50, MECP2, PRKCB, SART1, MAPT, YES1, SENP3,
RSRC2, BRD3, MAP1S, INCENP, NUP35, MAP2K2, ARHGAP6, TRPV2, PSMD2, ESYT2, RTN4, CARHSP1, ARHGEF2, KPNA2, CCT8, MCM6, LENG1, ZFYVE16, E2F7, SF3B1, BCR, ANKRD17, EIF4B, TAGLN2, TJP1,
RPUSD2, DNAJB1, AP5Z1, MTOR, EPB41L2, USP16, TOR1AIP2, KIF4A, PLCG1, CCNL1, WRAP53, SCML2, CHAF1A, DCAF1, KMT2A, ZNF609, BAZ2A, MAP1B, MAP1A, PGRMC1, AASDHPPT, SH2B3, LARP1, ABCF1, HSPB1,
MAP7D1, NOL8, SZRD1, SAMD1, GOLGA5, RBM10, SACK1H, RREB1, PPIP5K2, GPAT3, MRTFB, LZTS2, LEO1, WDR4, MDC1, CRTC2, ATF7IP2, PARD3, DTL, PAXX, EIF4EBP1, SMC4, CCDC9, GAB2, LUC7L2,
MAPK1, XRCC1, TMPO, ZDHHC5, VPS51, SNIP1, ARFIP1, MRTFA, TACC1, KDM2B, PPIL4, WEE1, STIM1, RAD9A, AKAP1, TBC1D10B, ZNF318, ZMYM3, MAP4K4, SMARCC2, POGZ, LIMA1, GYS1, ABCC4, DYNC1LI1,
TSC22D4, JPT2, NAB2, PNISR, TSR3, NCOR2, DHX57, ADD3, RBM6, PHRF1, ZNF687, TPR, RCSD1, PFAS, BUD13, ZBTB21, MAP3K2, TMEM230, RAPGEF6, G3BP2, SGTA, EME1, HSF1, SMG1, GTF3C1,
SERBP1, NUP188, SUDS3, STMN1, HDAC7, FANCD2, RANGAP1, GPATCH8, ZC3HC1, ECPAS, CHD4, PWP1, USP24, ASAP1, PEX1, BCLAF1, IGF2BP2, TNKS2, PKN2, ARFGAP2, DDX20, PAK1, CHD7, SRCAP, TCF4,
NAV1, TOMM70, TCF12, VIRMA, CACNA1D, PRMT5, ILKAP, CDV3, RFX1, DUT, FNIP1, NFIL3, CBFA2T3, CDK12, MCUR1, SF1, NUCKS1, CCAR2, YRDC, PPIG, PATL1, RET, RPRD2, MYBBP1A, BCL7C,
BRD8, CCDC6
